Organism: Mus musculus
Source: Gene Ontology annotations
Aspect: cellular component
Evidence codes: IBA biological aspect of ancestor; IEA electronic annotation; ISO sequence orthology; ISS sequence or structural similarity

Genes annotated directly (1):
- Ankrd27 (ankyrin repeat domain 27): is active in, IBA | located in, IEA; ISO

Genes annotated directly: located in, ISS; IEA; ISO (4):
Snx6, Vps35, Snx5, Vps26a

GO term: tubular endosome
A network of fine tubules in the vicinity of the Golgi complex and around the centriole.
Identifier: GO:0097422
Parent terms: is a cellular anatomical structure; part of endosome
